# microtubule-based process

Organism: Arabidopsis thaliana
Source: Gene Ontology annotations
Aspect: biological process
Evidence codes: IBA biological aspect of ancestor; IEA electronic annotation; IMP mutant phenotype; ISS sequence or structural similarity; TAS traceable author statement

Any cellular process that depends upon or alters the microtubule cytoskeleton, that part of the cytoskeleton comprising microtubules and their associated proteins.

Genes annotated directly (11):
- TUB7 (tubulin beta-7 chain): acts upstream of or within, ISS PMID:1498609 | involved in, IEA
- TTN1 (ARM repeat superfamily protein): acts upstream of or within, IMP PMID:11788751
- TUB5 (tubulin beta-5 chain): acts upstream of or within, ISS PMID:1498609 | involved in, IEA
- IQD5 (IQ-domain 5): involved in, IMP PMID:29976837; IMP PMID:30407556
- TUB6 (beta-6 tubulin): acts upstream of or within, ISS PMID:1498609 | involved in, IEA
- TUA4 (tubulin alpha-4 chain): acts upstream of or within, TAS PMID:1498608 | involved in, IEA
- TUA1 (alpha-1 tubulin): acts upstream of or within, ISS PMID:1498610 | involved in, IEA
- NEK6 (serine/threonine-protein kinase NEK5): acts upstream of or within, IMP PMID:17971038
- TUA2 (tubulin alpha-2 chain): acts upstream of or within, TAS PMID:1498608 | involved in, IEA
- TUA5 (tubulin alpha-5): acts upstream of or within, TAS PMID:1498608 | involved in, IEA
- TUB8 (tubulin beta 8): acts upstream of or within, ISS PMID:1498609 | involved in, IEA

Genes annotated directly: involved in, IBA (13):
AT1G09170 AT1G18410 AT1G63640 AT1G72250 AT1G73860 AT2G22610 AT2G47500 AT3G10310 AT5G41310 ATK4 KAC1 KAC2 KP1

Genes annotated directly: involved in, IEA (16):
- AT1G23220 (Dynein light chain type 1 family protein)
- AT1G52245 (dynein light chain LC6, flagellar outer arm-like protein)
- AT3G16120 (Dynein light chain type 1 family protein)
- AT4G15930 (Dynein light chain type 1 family protein)
- AT4G27360 (Dynein light chain type 1 family protein)
- AT5G20110 (Dynein light chain type 1 family protein)
- FTSZ1-1 (homolog of bacterial cytokinesis Z-ring protein FTSZ 1-1)
- GCP2 (gamma-tubulin complex protein 2)
- TUA3 (tubulin alpha-3)
- TUA6 (Tubulin/FtsZ family protein)
- TUB1 (tubulin beta-1 chain)
- TUB2 (tubulin beta chain 2)
- TUB3 (tubulin beta chain 3)
- TUB4 (tubulin beta chain 4)
- TUB9 (tubulin beta-9 chain)
- TUBG1 (gamma-tubulin)

Further genes annotated to more specific terms (199):
AIP3, AN, ARK2, ARK3, AT1G08760, AT1G11160, AT1G18550, AT1G19835, AT1G20060, AT1G20570, AT1G21730, AT1G23790, AT1G54460, AT1G55550, AT1G61000, AT1G61780, AT1G70340, AT2G20616, AT2G21300, AT2G21380, AT2G21980, AT2G25480, AT2G28620, AT2G31920, AT2G35880,
AT2G36200, AT2G37420, AT2G45500, AT3G01015, AT3G01450, AT3G10180, AT3G12020, AT3G14170, AT3G16060, AT3G16800, AT3G18530, AT3G19610, AT3G20150, AT3G21660, AT3G23090, AT3G25580, AT3G27120, AT3G43610, AT3G44050, AT3G45850, AT3G49650, AT3G51150, AT3G56900, AT3G63480, AT4G03260,
AT4G13370, AT4G14330, AT4G15830, AT4G15885, AT4G18570, AT4G21820, AT4G24170, AT4G32330, AT4G38950, AT4G39050, AT5G02370, AT5G06670, AT5G07170, AT5G08390, AT5G14790, AT5G15510, AT5G16730, AT5G17410, AT5G18700, AT5G23430, AT5G23910, AT5G27550, AT5G27930, AT5G27950, AT5G33300,
AT5G37478, AT5G42490, AT5G44270, AT5G60930, AT5G66310, AtCDC48B, AtCDC48C, ATK1, ATK2, ATK3, ATK5, ATMAP65-6, AUG1, AUG2, AUG3, AUG4, AUG5, AUG6, AUG7, AUR1, AUR2, AUR3, BRI1, CDC48, CEN2,
CESA6, CKL6, CLASP, CSI1, DWA3, EB1a, EB1B, EB1C, EDA34, EDE1, emb1427, EMB2804, ERH3, FASS, FRA1, GCP4, GH9A1, GIP1, GIP2, HIK, JASON, KICP-02, KINESIN-12B, KINESIN-13A, MAP18,
MAP65-1, MAP65-2, MAP65-4, MAP65-5, MAP65-7, MAP65-8, MAP65-9, MMD1, MOR1, MPB2C, MPK18, MPK4, MPS1, MRH2, NEK5, Nek7, NP2, NP3, OFP1, OFP5, PAKRP1, PCAP1, PDF2, PFD1, PFD3,
PFD5, PFD6, PHS1, PLE, PLP3a, PLP3b, POK1, POK2, POR, PS1, PUX3, PUX4, PUX5, QWRF2, QWRF3, QWRF4, QWRF6, QWRF7, QWRF8, QWRF9, RAC3, RIC1, RIP2, RIP3, ROP2,
SCO3, SKP1, SMG7, SP1L1, SP1L2, SP1L3, SP1L4, SP1L5, SPC98, SPK1, SPR1, TES, TON1A, TON1B, TPX2, TRM6, TRM7, TRM8, TTN5, TXND9, WDL1, WVD2, ZCF125, ZWI

Identifier: GO:0007017
Parent terms: is a cellular process
Child terms with annotated genes: microtubule cytoskeleton organization (192); microtubule-based movement (63); microtubule organizing center organization (3); spindle elongation (7)
